Transcription factor: ZNF497 (zinc finger protein 497)
Species: Homo sapiens
Database: ChEA3 tissue library, retina
Content: genes co-expressed with the factor in samples of this tissue

Co-expressed genes (300):
PRPS1, B3GNT9, TRAM2, ABC13-48559800H2.1, ITGA7, POFUT2, PTTG1IP, FZD2, MTX1LP, TPM2, CBLN3, FBN1, TP53, MAMSTR, TCEAL9, SYNC, AC002985.3, RP11-989E6.13, MARVELD1, PDLIM7, RP11-295K3.1, SFRP1, HSF2BP, PXDN, RRBP1,
REEP3, GALNT10, COPZ2, MBTPS2, SLC44A2, GAS6, TMEM256-PLSCR3, ARMCX2, MMP14, GJD3, SYCE2, RHBDF1, CTXN1, LAMC1, CHST3, CHST14, CSPG4, FLOT1, MEGF6, JSRP1, ERLIN1, MXRA8, KLHL5, DEGS1, TGFB1I1,
SERTAD3, TAX1BP3, SLC39A7, PYROXD2, SPOCD1, RPSAP14, TPM1, GLIS1, ACTN4, ITGB5, LPIN2, SPATC1L, VCL, HTATSF1P2, DDR2, TNS3, EHD2, LAPTM4A, MYL9, PMS2P10, ZNF837, CREB3L2, WDFY1, DAB2, UBE2A,
PSMD4P1, WASHC2FP, ATP10D, LZTS2, TRIM16, CALD1, DOK1, COL8A1, PDCD1LG2, BAX, PLPP4, TRIOBP, IGFBP7, CTD-2583A14.9, CSF1, PARVA, CMKLR2, MORF4L2, ALCAM, B4GALT1, STX4, PDLIM5, EIF2AK4, MMP2, SUSD5,
FOXS1, MICALL2, DCBLD1, ADAMTS12, QSOX1, GGN, ARF4, CA5BP1, LPCAT2, SRSF9P1, FAM20C, PTGES3L-AARSD1, C11orf68, VEPH1, SH3BGRL, CBR3, UTP3, SPEG, CD151, GPX8, GBP1, AKAP17A, RP1-199J3.5, FN1, NTN4,
RP11-101E3.5, FAM114A1, LOXL1, LMNA, TCEAL1, NAV1, MYOF, HEXIM1, SH3RF1, TPM4, DCTD, ARPC5, TMEM171, RP11-529K1.3, RP11-5A19.5, FSTL1, CTD-2545G14.7, RARG, RP11-51F16.9, MYO18A, OSBPL7, GDF6, GALNT1, SPOCK1, CCDC9B,
AHR, RPS6KA2, ZNF503, BAHD1, ANXA5, CTB-50E14.5, SH3BP4, HSPB1P1, CERCAM, DENND10P1, ALG1L6P, RWDD2B, RP11-550F7.1, DSTN, DAMA-236L13.20, HDAC10, ERCC2, ZDHHC8, SSPN, LMO7, TLN1, S100A16, TAGLN, SYDE1, ALDH1B1,
ALX1, NGF, KRT10, WSB2, ENDOD1, ITGA5, ADAM9, ARPC4, GALNT2, CMC4, ZSWIM9, CAVIN1, SH3BGRL3, TOR4A, FOXD1, AXL, IQCJ-SCHIP1, NEXN, LAMB1, CCN1, HACD2, DYSF, TCEAL4, FBXW11P1, RPL24P2,
CSPG4P13, EFEMP1, NHSL3, ATP10A, NRBF2, WNT5B, RP11-686D22.3, ETHE1, MSRB3, NKX3-2, ARTN, NACC1, SLC10A3, ZNF890P, CAPN2, DNASE1L1, TNFRSF1A, KRT10-AS1, SCARF2, PRR16, ARL16, NR2F2, NAGS, LDLRAD2, CCBE1,
GS1-44D20.1, TBC1D2B, CUL4B, DHX58, RP11-350J20.9, SLC6A10P, RGS4, FAH, EMP3, EZR, AHRR, RSU1, YY2, OPN3, GOLM2, FOXE1, PDGFC, ARHGAP23, UCN2, AC234582.2, PLS3, ILK, STC2, ITGA11, GNAI2,
ZNF579, FKBP9, IVD, AFAP1, PAWR, ANXA2, ARSJ, ZDHHC7, PRSS23, C5orf15, KCTD4, ITGB1, C1QTNF12, PHLDA3, ADAMTS10, AMOTL1, RP11-761N21.2, CGB8, GOLGA8G, ADAMTSL1, KCNE2, PCDHGA11, TRIM8, CCDC190, RNF224,
SIX1, GINM1, CYBRD1, PSAP, CITED2, LLNLF-176F2.1, PLPPR2, WWC3, TAGLN2, PTPN1, LOX, VPS26A, NID2, RRAGA, SHOX2, GSTT2, RP11-73M18.2, CTB-50L17.10, CHPF2, GPR176, CREB3L1, KANK2, TCTN3, ATOSB, C1orf198
